increased immature B cell number
Mus musculus, Mouse Genome Informatics, Mammalian Phenotype annotations of single-gene genotypes

greater number of the cells of the B lymphocyte lineage that have undergone VDJ rearrangement of the heavy chain and V-J rearrangement of the light chain; these cells express IgM on the cell surface but have not yet been selected for self-reactivity

Identifier: MP:0008214
Synonyms: increased number of immature B cells; increased number of immature B lymphocytes; increased number of immature B-cells; increased number of immature B-lymphocytes
Parent terms: is a increased B cell number; is a abnormal immature B cell number
Child terms with annotated genes: increased transitional stage B cell number (26)

Genes whose perturbation gives this phenotype (28):
- Igh-J (immunoglobulin heavy chain, joining region): Igh-J<tm1(CB20)Riho>/Igh-J<tm1(CB20)Riho> PMID:21940677; Igh-J<tm1(CB20)Riho>/Igh-J<+> PMID:21940677
- Def6 (differentially expressed in FDCP 6): Def6<Gt(OST307148)Lex>/Def6<Gt(OST307148)Lex> PMID:16470246
- Klhl6 (kelch-like 6): Klhl6<m1Anu>/Klhl6<m1Anu>
- Gnrh1 (gonadotropin releasing hormone 1): Gnrh1<hpg>/Gnrh1<hpg> PMID:8046347
- Igk (immunoglobulin kappa chain complex): Igk<tm2Ybgn>/Igk<tm2Ybgn> PMID:17546032
- Bcl2 (B cell leukemia/lymphoma 2): Bcl2<tm2.1Lbox>/Bcl2<+> PMID:21606958; Bcl2<tm2.1Lbox>/Bcl2<tm2.1Lbox> PMID:21606958
- Dlk1 (delta like non-canonical Notch ligand 1): Dlk1<tm1Srba>/Dlk1<tm1Srba> PMID:18513163
- Cd69 (CD69 antigen): Cd69<tm1Fsm>/Cd69<tm1Fsm> PMID:10733501
- Btk (Bruton agammaglobulinemia tyrosine kinase): Btk<m2Anu>/Btk<m2Anu>
- Fas (Fas cell surface death receptor): Fas<lpr>/Fas<lpr> PMID:18275831
- Nfkbia (nuclear factor of kappa light polypeptide gene enhancer in B cells inhibitor, alpha): Nfkbia<tm1.1Smiy>/Nfkbia<tm1.1Smiy> PMID:21333553
- Cd72 (CD72 antigen): Cd72<tm1Jrp>/Cd72<tm1Jrp> PMID:10549631
- Rag1 (recombination activating 1): Rag1<tm1Mom>/Rag1<tm1Mom> PMID:14557749
- Zc3h12c (zinc finger CCCH type containing 12C): Zc3h12c<tm2d(EUCOMM)Hmgu>/Zc3h12c<tm2d(EUCOMM)Hmgu> PMID:31126966
- Bcl2l11 (BCL2 like 11): Bcl2l11<tm1.1Ast>/Bcl2l11<tm1.1Ast> PMID:18275831; Bcl2l11<tm1.1Ast>/Bcl2l11<tm1.1Ast> PMID:18299399
- Rag2 (recombination activating gene 2): Rag2<tm1Mao>/Rag2<tm1Mao> PMID:12531919; Rag2<tm1Fwa>/Rag2<tm1Mao> PMID:12531919
- Traf3ip2 (TRAF3 interacting protein 2): Traf3ip2<tm1.1Lix>/Traf3ip2<tm1.1Lix> PMID:22585710
- Igkc (immunoglobulin kappa constant): Igkc<tm1Cgn>/Igkc<tm1Cgn> PMID:8458339
- Cd74 (CD74 antigen (invariant polypeptide of major histocompatibility complex, class II antigen-associated)): Cd74<tm1Liz>/Cd74<tm1Liz> PMID:10384121
- Hsd17b11 (hydroxysteroid (17-beta) dehydrogenase 11): Hsd17b11<Gt(OST237628)Lex>/Hsd17b11<Gt(OST237628)Lex>
- Ar (androgen receptor): Ar<Tfm>/Y PMID:9647203
- Cd79a (CD79A antigen (immunoglobulin-associated alpha)): Cd79a<tm1.1Rsky>/Cd79a<tm1.1Rsky> PMID:21841126
- Tnfrsf11b (tumor necrosis factor receptor superfamily, member 11b (osteoprotegerin)): Tnfrsf11b<tm1Eac>/Tnfrsf11b<tm1Eac> PMID:11160187
- Mirc11: Mirc11<tm1Rdhl>/Mirc11<tm1Rdhl> PMID:27084569
- Bach2 (BTB and CNC homology, basic leucine zipper transcription factor 2): Bach2<m2Anu>/Bach2<m2Anu>; Bach2<tm1a(EUCOMM)Wtsi>/Bach2<tm1a(EUCOMM)Wtsi>
- Tnfsf13b (tumor necrosis factor (ligand) superfamily, member 13b): Tnfsf13b<m1Anu>/Tnfsf13b<m1Anu>
- Lyn (Lyn proto-oncogene, Src family tyrosine kinase): Lyn<m2Anu>/Lyn<m2Anu>
- Bmf (BCL2 modifying factor): Bmf<tm1.1Ast>/Bmf<tm1.1Ast> PMID:18299399

Further genes annotated to more specific terms (19):
Adgrg3, Akap13, Arhgap17, Card11, Cd36, Eps15, Fli1, Irf8, Ms4a1, Nfkb2, Niban3, Plcg2, Ppic, Prkcd, Ptpn22, Ptprc, Son, Tnfrsf13b, Vav1
